Organism: Homo sapiens
Source: Harmonizome dataset GO Biological Process Annotations 2025
Set type: biological process
Association: gene-biological process associations from curated gene annotations
Measurement: association by literature curation

Genes (12):
ABCA2, B4GALT5, B4GALT6, CLU, CNTNAP1, GPM6B, HES5, MYRF, PLP1, PTEN, SOX10, TENM4

Gene set: central nervous system myelination
The process in which neuronal axons and dendrites become coated with a segmented lipid-rich sheath (myelin) to enable faster and more energetically efficient conduction of electrical impulses. The sheath is formed by the cell membranes of oligodendrocytes in the central nervous system. Adjacent myelin segments are separated by a non-myelinated stretch of axon called a node of Ranvier. (Gene Ontology, GO_0022010)
Link: http://amigo.geneontology.org/amigo/term/GO:0022010
